Organism: Arabidopsis thaliana
Source: AGRIS AtRegNet (part 3 of 3)

DAP-seq targets, PMID 27203113, continued:
AT4G11400, AT1G34340, AT5G38790, AT3G15357, AT5G10700, ENODL16, AGF2, AT5G13830, AT1G03440, AT2G41410, RABB1C, AT1G32630, HVA22D, AT4G25660, AT5G38720, RABA5d, AT1G33610, UGT71C2, AT2G25950, emb1473, FLA7, AT1G24068, AT5G37050, AT5G59210, AT2G01755,
AT1G31240, AT5G08360, PSBO1, AT1G06750, AT2G13660, XCT, AT3G27330, AT3G06130, AT1G12411, AT5G47940, AT3G44450, EULS3, AT5G40460, AT1G60020, AT4G33060, CLE20, AT1G29041, PAL3, AT3G25600, AT1G69950, AT3G16510, BON1, AT3G24080, AT1G52050, AT5G41580,
DGK7, ARA12, AT1G70620, AT5G44350, AT1G76270, AT1G69572, AT5G07730, MES3, AT4G02410, ABCI21, AT1G21475, AGD6, MUG8, AT5G05750, SPHK2, MCM6, CYP716A1, AT1G72210, COR314-TM2, AT5G43150, AT2G01020, RECA1, AT2G21230, EMB3127, RBP45B,
emb1692, AT5G35100, M10, AT4G19420, AT1G80555, AT5G01670, MIR868, AT1G33420, DRP5A, LUL4, FRO2, AT5G65530, AT2G42150, AT2G31600, AT2G45630, AT1G06760, AT3G09060, AT3G07025, HKL3, ROL5, AT5G19290, AT3G58720, ICME-LIKE1, AT4G20325, SCPL7,
ATA1, SRF7, AT1G62870, PUB23, AT5G07740, AT3G61260, AT3G32393, AT5G04810, GLYI8, AT4G19800, AT5G66240, AT2G13040, LOV1, PRA1.B2, AT1G13370, COQ3, AT5G10150, COB, AT2G36470, AT3G11100, AT5G45715, DJ1F, AT5G10110, AT4G04990, RAC3,
AT3G52790, AT2G42360, NUA, AT1G20795, AT5G41180, AT4G06650, AT1G61930, AT3G46850, AT4G36680, AT1G35570, ABR1, AT4G20880, ERD4, AT2G47120, NFU5, ATMS1, LBD11, AT3G03852, AUF2, AT2G47720, AT5G39390, AT2G13960, AT2G01034, AT2G01023, AT3G09160,
AT5G67640, bZIP7, ABCB22, AT5G67170, AT4G07733, RAS1, AT4G03260, TAF8, BAM5, ARR11, PFI, AT1G69030, AT1G10750, AT5G01880, AT3G07870, AT2G04680, AT1G19650, AT1G14450, AT3G15110, AT2G46250, AT5G53960, PAD1, AT3G20720, ANAC087, AT1G15800,
CEN2, AT3G05570, AT5G42825, TBL2, AT4G33970, AT4G12065, RABA6b, AT5G44960, AT2G37530, AT2G34360, RFC2, AT5G51890, UGT71C3, AT5G01590, TPR3, FRI, AT4G25320, RGL3, RAD23B, TLP11, AT4G31180, SERAT1;1, AT5G10340, PIPK10, AT5G12270,
AT2G35920, PYL2, AT3G03500, AT2G33793, DPBF2, TAF2, ATL4, AT1G15490, TBL7, ALE1, GAE1, FBA8, AT1G33270, AT3G26130, WAVH1, GolS4, TRM25, AT4G18530, AT5G67411, AT4G35610, FLA10, AT5G01849, AT1G30730, DEG3, AT3G26470,
PEX6, AT4G21740, SIRB, YLS2, AT4G22870, sks17, P1R1, AT4G39600, AGP23, AT5G23280, ELIP1, HVA22E, CAO, BZIP61, AT5G58520, SAHH2, AT5G56990, AT1G68400, AT3G05545, MIR156c, AT2G38870, AT1G80930, CYP710A1, AT5G25100, AT3G24180,
AT3G56510, AT4G09340, AT1G58235, AT2G33550, AT3G13140, ABCB13, ACA10, AT4G15740, AT5G17830, AT5G05550, WRKY11, TRM13, AT4G07522, ATCSA-1, AT1G59860, ETC2, PUB26, AtIPCS3, SADHU7-1, APRR2, AT2G17850, RLP33, MIR414, PRMT10, AT3G53970,
CYP76C6, AT1G73110, AT1G03106, AT1G49750, MCT2, AT1G47520, CYP709B2, AT2G11005, RHL41, AT5G01715, CCP2, AT5G36937, AT2G26340, ENODL8, AT2G31005, AT4G16640, AT2G37960, CB5-A, PME1, PPX1, CHX16, AT4G07950, MYB3, AT5G51440, GH9B7,
UGT73B1, XIP1, RBR1, NHL12, ADL6, AT4G38640, AT2G04090, MYB96, AT1G32250, AT2G47550, AT5G57340, AT3G57980, AT1G10747, AT1G73875, AT1G75050, AT2G24330, FTSH12, AT5G01890, AT1G66130, AT5G26250, TCP3, scpl18, CYP78A10, AT4G30780, AT3G48460,
AT5G40450, DCP2, AT2G45040, UCP5, AT5G05790, AT1G59535, Toc90, CCP3, AT5G61570, WOX13, AT4G29590, NYE1, AT1G68220, AT1G73750, AT5G14130, AT5G19960, ADAP, OFP7, ESC, MEE50, AT1G21010, AT3G60200, ELC, AT4G38401, AT3G09540,
RAD23A, PER64, AT5G41710, CIL, AT2G02061, SRO1, AT1G13605, AT1G05740, RP2, AT5G58680, CINV1, VGD1, FBH4, AT4G08800, WRKY15, DEAR2, BTI1, PDE338, AT4G20320, AT5G44417, AT1G60525, PyrD, AT3G19320, SYP32, AT1G22350,
GATA7, HB33, ST2A, SCO3, BGAL9, AT4G30097, AT4G08090, AT4G31985, AT5G19670, AT5G28600, AT4G06534, AT1G20460, AT4G03010, AT3G17720, PIP1;4, AT2G25910, HAM1, AT1G76185, ZAT6, AT2G25260, AT1G08870, ABCB1, SNOR77, AT1G80850, AT4G14301,
SQP2, ASIL2, PYD1, sks10, AT1G76954, PMP, AT1G07840, AT2G20920, AT3G20360, GRF10, AT2G16760, AT2G22890, RALFL24, AT5G43400, DGK1, HAI3, Tic22-IV, AT1G33710, AT1G60505, AT2G22821, AT2G45910, AT5G19090, AT1G59970, BAG1, AT5G23350,
RHL1, SHR, RKP, AT5G26630, AT3G62590, AT5G54720, AT5G09620, AT5G67130, AT5G44540, AT2G39000, TCP11, OCT5, EXPA5, BGAL14, AXS2, AT4G12050, AT5G61990, AT1G29660, PSB27, AT1G18486, AT5G22810, AT5G17760, PSY1R, AT2G05060, NCED6,
PRA1.F4, RBOHD, ERF11, DRP3B, NAC073, GP ALPHA 1, AT1G70150, AT2G45290, AT5G11416, AT4G35510, WRKY57, RALF23, FBW2, AT5G25280, AT5G49560, PFD1, CWINV2, AT2G28690, EMB2279, AT4G28380, AT1G04480, AT5G01910, AGP18, NRT2.7, AT2G40200,
LRX2, PRP4, AT5G15581, UGT78D3, AT3G21670, AT3G33530, AGL8, AT5G44260, CEG, LBA1, AT-HSFB2B, AT1G18680, ATCHX7, AT5G61490, AT5G15220, MGL, AT2G23390, GPDHC1, AT5G47420, VPS35C, BT3, AT3G07000, AT1G34480, AT2G45180, AT1G23390,
AT5G52890, TIP2;2, AT3G42057, CCR3, AT1G05380, NRAMP3, MBAC1, LPPbeta, AT5G54990, BGLU28, FLA20, F3H, MEE27, AT5G23920, AT1G62970, AT4G19830, AT3G57070, HVA22K, FRK1, MYB12, AT3G16710, BXL1, TRM4, AT1G06340, AS2,
SIP3, MAPKKK18, BB, EMB3010, AT4G24110, MSS1, BAM1, OBE1, AT1G12423, AT4G37250, AT2G36570, AT1G03830, AT2G19380, sks3, AT5G18980, AT1G14560, ABCG12, AT1G04470, AT5G67550, AT1G05270, AT4G29630, AT3G53140, AT2G42550, WIP3, AT3G32040,
CKX7, PRHA, PLP3a, AT4G11270, AT1G29140, CYP77A6, AT1G02370, AT4G05556, AT1G77932, FLA16, FOLT1, EIF2 GAMMA, MAN5, AT1G74940, AT2G21560, UTr7, AT1G35780, AT5G29577, USP, AT2G25120, FBA6, HB25, CNGC16, NTRA, ARA-2,
MBD7, AT3G02065, bZIP5, SBT4.13, AT2G22122, emb2731, AT1G59740, AT5G60190, AT1G22290, AT4G33905, AGC2-1, GATA4, RNS1, APC6, AT5G24500, AT1G67365, AT2G35945, AT2G35540, AT1G64530, AT1G61770, HCA2, AT4G22470, AT5G20160, ZEU1, AT1G73810,
NAC100, AT5G62930, AT5G51360, STP1, emb1345, SETH5, AT5G56140, AT3G61200, TBL19, ARI2, GTG2, chx28, AAE15, AT2G23118, AT1G70770, AT1G36210, AT3G61960, AT3G52470, TEL2, AT2G29970, AT3G06770, AT1G29720, AT4G04940, AT2G01480, ATPMEPCRC,
AT5G26912, AT3G51890, AT2G45406, AT2G12462, AT1G70180, AT5G18730, AT1G21440, KMS1, AT3G13175, BRIZ1, AT3G17050, AT2G40760, RCI3, HB4, ALN, CRK10, ARC5, SPS2, NAC095, AT3G59052, ENODL15, AT1G78480, LOH1, OSM34, AT1G49560,
AT5G49280, AT2G42270, AT5G15140, PAO3, RLP26, AT2G18890, AT4G23030, RCI2B, AT3G11405, HPL1, UGT72B3, AT5G50360, AT3G07830, AT3G10720, AT5G01610, AT1G07850, OZS1, LHCA2, AT2G15325, CKX4, UMAMIT28, FER1, OTP43, AtHB23, AT3G60270,
AT4G13990, PUP4, AT3G23020, AT2G04190, AT4G40050, CDR1, AT5G40620, UGT72E2, AT5G14011, HAM3, ABCA7, AT1G09470, FUT11, CBF1, AT2G45710, TRFL2, AT1G01800, AT1G19025, AT1G76630, AT5G43870, NGA4, SVR7, AT2G16290, NIMIN-2, AT2G01010,
WRKY3, BBX17, AT5G45410, AT1G80630, ESE2, AT1G55760, AT5G42570, GIS, MTO1, UBC12, BASS2, AT1G02391, AT4G37660, NIP1;2, RSL1, AT5G39410, AT3G30145, AT1G20490, AT3G03280, TSPO, GlcNAc1pUT1, BSK10, AT2G25130, AT1G30130, MYB46,
AT4G03600, AT5G63100, AT1G58040, AT5G49710, MYB13, PLP6, AT4G08091, AT5G55893, CYP714A2, ddf2, HB26, UGT75B1, AT3G10330, AT5G03660, AT1G05870, AT2G37035, MIR398a, AT5G34780, AT1G51540, Y14, AT1G02330, AT5G37170, AT1G49200, PLR1, AT4G00610,
AT5MAT, AT1G07280, ANL2, AT1G61920, AT1G77880, AT1G55365, AT3G50860, AT4G18930, AT1G59725, AT2G25760, EXPA15, AT1G30340, TRX-M4, AT1G66870, AT5G11090, MAT3, AT1G75800, KNATM, CUC2, AT1G56080, RHA3B, AT4G39570, AT1G69080, AT2G04510, GRP7,
CKL13, WVD2, AT1G49850, AT2G13431, AT3G04040, CBSX5, AT1G17620, AT4G39345, AT2G16230, NBR1, MSR2, AT4G08455, AT3G44713, COL4, AT4G19410, AT2G19660, CEL2, AT3G28980, PUB4, AT1G44890, AT5G19640, UMAMIT32, AT5G55210, AT5G44950, AT5G53270,
UBC10, AT4G07744, AT4G20840, AT2G04150, AT4G14090, AT5G61710, AT3G48510, AT1G26860, AT1G60760, SRO4, AGL38, AT1G71690, AT4G14622, DOF6, AT3G29776, CIPK4, AT5G12980, HB40, AT3G21530, NUP1, mtLPD2, XTH6, AT4G28100, AT5G41190, AT2G04360,
CHX18, AT3G19020, CAT6, PYL5, MEE26, SIG2, PP2CG1, AT1G22110, AT5G35460, AT3G24200, FCLY, RRP4, AT5G62350, AT2G44290, AT1G16850, SCPL11, WRKY29, CSY2, AT1G18460, AT4G19750, AT1G44191, emb1187, AT2G18670, AT1G31790, AT1G28610,
CNGC4, PYL7, BEH4, AT5G04000, AT5G02980, AT3G01570, AT2G01070, AT2G06025, PHO1, AT1G52855, TTR1, AT5G01020, AGL96, AT3G50250, SNRK2-8, RHA3A, AT5G26740, CLE41, DRH1, AT2G13110, AT2G36895, AT1G54420, AT3G27865, AT5G58480, AT1G73560,
PRA1.B6, PP2A-1, MES10, GATL7, AT4G31760, MYB22, FH4, AT5G65590, MSL4, AT2G21990, SPCH, EMB2219, STP6, LBD33, SUMO3, AT3G04590, AT3G31425, LAC1, AT2G25482, FMO, HSP60-2, AT2G39240, ALMT1, AT1G48860, TPPH,
AT3G60710, AT1G47770, MAP65-8, NIT2, AT3G09032, PHYA, AT1G61620, AT5G62210, ABCB17, AT2G25330, RLK902, MIR848, AT3G16850, AT3G58820, AT1G69450, SHI, HCD1, ATZW10, G6PD2, GPX2, AT5G13260, NUDT21, CLC-D, AT4G02340, AT1G27890,
TT7, CDKC2, PAP22, ARAD2, AT2G03320, AT1G19740, AT4G22592, AT2G33160, AT1G78230, CYCA1;1, AT3G18170, YLMG1-1, AT1G53600, AT1G09176, PID, AT1G70630, BSK3, AT4G33490, AT2G38260, KAI2, RSW10, AT2G19120, UGT89B1, TPR12, AT1G25230,
AT1G42980, AT4G29610, FIB2, AT3G47540, VIM5, AT4G35320, AVP1, ACA1, CDEF1, AT1G49475, AT3G24190, HBP5, GR1, IPT2, CHX25, AT1G13640, AT3G09000, TIP, AT1G35465, AT2G12400, AT4G29000, AT5G60380, AT3G62820, OPCL1, AT4G10600,
AT1G28540, AT2G41130, AT1G65130, APE1, AT4G32090, AT3G27410, FLA13, AT1G67865, AT3G49980, AT1G74730, PRA1.B4, SHV3, AT2G38730, AT1G02960, AT3G11490, AT5G13470, SRF5, UPL5, AT2G20950, AT4G09520, AT2G35290, AT1G19900, FLA9, AT3G54802, AT3G61950,
PLC5, TBL41, AT1G54680, AT4G34310, AT3G19990, FAD8, AT5G24070, CYSB, AT2G24545, HKT1, AT3G44080, TBL45, PIRL8, AT3G09750, LRX1, AT5G43660, DUF2, RLK, AT4G28405, AT5G09975, AT3G48960, AT1G34044, AT2G25430, AT1G30590, AT5G08320,
cycp3;1, AT1G25320, AT1G03390, PEX11C, ABCB16, AT5G24316, AT1G22065, AT1G76910, AT2G45940, ARIA, AT1G72340, PPT2, ADS2, AT3G01210, EMB2770, PGR7, PUB18, BRCC36A, AT1G16630, OBP1, CYCP4;1, SYP21, RID3, CRCK2, NAKR3,
GTE8, AT4G39795, AT1G50603, AT1G49980, AT1G11915, HVA22H, AT5G45670, PUB22, MFP2, AT1G21525, ABCG23, AT2G23840, AT5G59360, RKF3, CYP78A7, KNAT4, AT5G41460, AT4G06639, GUS1, AT4G22505, AT5G10946, PCS1, AT4G12005, SD1-29, CRK6,
AT1G62520, MRPL11, AT2G20835, AT3G23620, AT4G28230, ADT5, ABCG31, FLA2, AT4G06744, AT1G27640, FBH2, AT5G42060, AT1G44060, PRP40C, AT5G01215, ADF5, TCP15, AT3G50910, RPT4A, AT4G15940, AT4G34090, AT2G25200, CYP86A1, PIF4, AT2G45870,
AT4G13490, AT5G05965, NLP7, MC8, AT3G22180, AT2G03250, AT3G47580, AT1G04684, AT4G20230, AT1G66480, TUB4, SAR1, AT4G17790, AT3G51915, AT1G05370, AT1G62981, AT4G08610, AT1G77500, PAL2, AT1G04570, AT1G02160, GAE2, PEX7, MYB26, AT1G55030,
NDL2, AT4G38260, AT2G16750, AT5G27920, AT5G60460, PA2, AT2G01720, AT1G48890, AT4G39838, ARAD1, AT3G43660, AT5G53850, AHL1, GGR, AT1G04680, ASPG1, AT1G27700, AT1G75760, BZIP25, ACHT3, SPD1, AT1G63570, 3xHMG-box2, AT1G34110, KCR2,
AT4G00390, AT1G63840, HAF2, AT1G21520, AT5G10760, AT4G07920, AT3G22510, AT4G23520, AT5G26960, AT2G13975, AT3G16780, AT1G13820, AUX1, AT3G47980, AT1G55590, emb1138, AT3G53075, SCL8, CYP705A23, ATHXK4, AT4G27250, SS3, AT4G19610, THO5, GRP18,
AT3G09190, AT5G65480, MRB1, AT3G30250, AT5G67020, AT3G11690, AT1G15830, AT4G15450, AT2G23400, VPS35B, AT1G64065, AT3G08840, AT4G35820, COX17, GAMMA-TIP, CYP710A2, AT4G16105, RALFL14, AT4G16550, AT3G27025, AT5G52130, AT3G06240, AT5G42200, GATA11, EXLA2,
AT3G07320, AT1G30757, TBL33, AT2G41730, CESA5, AT1G04425, AT5G14370, CLPS3, GulLO6, PKp3, AT5G22190, AT1G64290, AT5G46260, AT3G52680, FP3, AT3G52610, ABCF1, AT1G33265, RGP1, AT3G12585, STOMAGEN, PRK6, AT4G33945, AT5G40800, ABCC2,
AT2G32580, AT1G62863, BPG2, AT2G23100, VEL1, AT5G49440, AMY3, AT3G14560, MUR1, AT1G24330, RR23, MES9, AT3G15115, AT1G02650, AT1G08165, ADF9, AT1G53200, MC9, AT5G53750, AT1G76870, KAN, NUDT11, AKR4C10, AT3G12470, TPX1,
AT1G22230, AT5G66580, AT5G41950, AT3G46760, AT5G10920, GH9A1, SIEL, AT5G39533, ABCI16, AT1G25370, AT3G51180, AT2G34510, AT5G15820, PGIP2, AT3G10810, AT2G34970, MYBL2, AT2G14730, ABCG18, AT5G59945, AT1G73885, AT1G09812, AT2G25830, AT4G36580, AT3G28830,
MDHAR, AT4G26830, LDL1, EMB2271, NCED5, ROC3, LZF1, AT3G07250, ILP1, AT5G09345, AT4G38030, JAZ1, YUC6, AT5G43530, PCK2, AT4G13270, GDU1, SQE3, CER2, AT4G32530, AT4G11876, RALFL34, AT1G02070, CXE18, AT5G14110,
HRS1, IDL5, AT2G32350, AT3G62529, AT4G22760, AT2G42450, AT1G60750, FLA15, BGLU3, RHC2A, RALFL31, AT4G13840, RHS12, AT4G27510, TIM44-1, NAGK, HSPRO2, AT3G12970, RAD9, PSAH-1, ARCK1, AT5G66810, AT2G35590, AT2G04495, AT4G21437,
AT2G19410, GATA12, CRY2, RAD4, AAP2, ANTR2, CYCP1;1, PAP2, AT5G49580, AT5G15000, CTL2, AT4G27875, AT3G23460, AT1G69680, AT1G68340, AT4G37690, AT5G19172, AT3G24530, AT4G11040, AT5G67490, AT3G09140, AT4G17840, MYB3R-5, LTI65, AT3G43826,
AT1G02890, AT3G46220, AT3G30748, AT4G03824, TCP17, AT2G16790, SSI2, TMN6, AT5G25800, CWLP, AT5G24200, AT5G14730, PBC1, AT5G52055, IQD3, AT2G30050, AT3G55020, AT1G16810, PLE, AT5G18220, NIP6;1, MYB57, CYCD4;2, AT5G13200, AT4G24840,
AT5G66790, AT2G40230, APS3, AT1G78450, AT3G45230, AT2G29660, AT4G30650, CSLC04, AT3G51720, AT2G27830, CYP78A8, GulLO2, AT5G17460, AT5G06700, SLK1, CGR3, AT4G39040, AT5G58390, AT2G28460, ENODL2, AT1G33230, MSBP1, AT5G57120, TRM22, PLP9,
AT5G58090, ROS3, CYP78A6, AT3G47210, AVA-P2, IAA33, AT2G04080, AT1G51610, SYP42, PEX10, AT5G28935, CSP41A, AT4G22290, AT3G10040, AT5G62820, AT5G19110, NPC5, AT4G30370, RABA5E, UBP23, AT3G11960, SPX4, CLH1, EHB1, AT5G54300,
AT5G64572, AT3G45910, IDD11, AT4G33160, AT2G22905, GAD3, EDF3, AT4G18000, MYB87, AT2G21235, AT5G39370, AT1G21680, AT4G11870, AT2G39100, AT5G41380, AT2G36560, TRM14, AT4G14000, ATG18G, AT1G67420, AT5G10770, DHNAT2, AT4G11310, UGT84A3, AT3G22070,
AT1G56500, AT4G19980, AT4G27585, AT1G09390, AT3G59880, AT3G43442, RAP2.7, TPS03, FUS9, AT5G35760, AT2G28920, AT1G20800, AT3G55290, AT5G02890, AT1G16790, AT3G13440, AT4G39360, AT5G19120, AT5G65990, WRKY49, AT2G35850, AT4G36510, IDD2, AT5G67460, AT5G03900,
CCD7, AT5G13520, AT2G37240, AT3G13845, ChiC, AT3G42922, NodGS, AT5G50860, AT3G05510, AT4G34540, AT3G28155, WRKY26, NAC050, MBD13, HOS3-1, GRF7, CLC-E, BOR5, AT3G21460, AT3G18215, AT3G44820, AT5G46040, AT1G11930, GDU4, PUM20,
AT3G53890, AT3G17430, AT3G02900, AT2G28480, EXPA4, AT3G25577, AT5G54240, EXL6, AT2G15300, AT1G19960, AT1G19410, BBX13, INVH, SGR5, ASPGA1, AT3G24860, AT3G30460, AT2G32220, AT5G27930, SPPL2, AT1G21330, GT18, LSP1, AT3G22800, AT4G19220,
AT3G25210, AT3G06640, CRF8, AT1G57550, AT2G44630, AT1G34315, AT5G08200, MTHFR2, GILP, AT1G30740, FRUCT5, ALPHA DOX2, AT5G24430, EMB3136, AT1G67900, AT3G07340, AT4G11845, AT5G10630, AT1G75670, AT4G33550, FAB1, AT1G56400, KUP6, AT2G27130, AT5G53486,
XXT5, AT1G11100, NAC074, GSTU24, CAMBP25, AT5G20740, AT1G34630, AT1G25472, NIA1, AT5G10420, AT5G12100, SDP6, NIA2, AT2G40233, AT2G34300, APG8A, AT3G49900, AT4G10130, MTM1, PP2-A14, NHL3, AT1G79620, AT3G08640, AT5G11770, NAC061,
BBX31, ARC6, TAS3b, AT3G29156, IDD12, AT1G32975, AT3G22968, AT2G07360, AT2G34590, AT1G62820, AT1G05061, ZIP3, AT1G75710, AT5G16210, ABCI19, AT4G17140, HTB2, MYB29, ACBP2, AT3G33575, AT5G18350, PHT4;2, RPL, TPS11, AT1G02460,
AT2G33620, LPR1, NADP-ME2, INP1, AT4G38090, AT1G19500, AT5G50040, PTAC5, AT3G29515, CSLA02, AT3G13350, AT3G57540, MIRO2, AT3G62620, GATA5, AT5G34829, AT2G19130, FAD6, AT1G80750, AT4G01090, AT4G02370, AT4G37280, AT4G38660, WDR5b, PRA1.B1,
ROF1, AT1G49015, LSF1, THO1, PIA1, AT3G12345, RPI2, AT3G42180, AT3G07200, AT1G48750, AT3G50620, TH9, AT5G13340, MAP2B, STO, AT3G60966, AT5G11460, AT4G22610, AT3G04970, AT4G17975, GH9B18, AT2G26690, NAP57, AT2G32160, AT1G44125,
AT4G28350, TTL3, AT4G32378, BIL4, AT5G14050, LEA14, AT5G61865, AT1G77765, AT3G54925, CLPS5, AT1G14180, AT4G38760, AT2G24800, RECQ4A, NF-YB2, LCR31, AT2G32710, AT3G19230, BAT1, MEE23, AT3G28223, CAX7, AIF1, BLOS1, RALFL33,
AT5G42840, AT1G11380, AT5G42720, AT4G35070, AT1G23500, PRA1.G1, AT1G11700, AT1G55964, AT1G13930, AT5G60710, AT5G14230, AT3G18230, AT1G30700, AT4G38780, AT2G04235, UMAMIT26, AT2G36220, AT1G33330, AGP31, XEG113, AT3G12950, AT1G18290, AT1G77790, AT4G22770, CYP94B1,
RBP47C', IAA13, AT1G03270, AT4G16040, AT1G15730, AT5G22930, CYP707A4, AT4G37483, AT5G01200, AT2G05590, CYCD3;1, PGL34, AT5G39090, ATCHX5, SWEET13, AT3G15760, GH3.4, AT1G15590, AT2G26840, AT5G08230, NCRK, NRS/ER, AT1G78010, AT4G39560, AT5G10070,
AT2G40600, PG2, MCM5, RPS1, AT4G28460, AMR1, RUP2, AT2G20110, IAA5, FTSZ1-1, AT5G56070, AT2G19630, LAC16, AT1G34575, AT5G22890, AT2G05500, MC2, AT1G79170, PTP1, AT5G23360, AT5G49220, AT3G58280, VGT1, ATCHX8, IAA10,
AT5G58005, AT5G45880, AT4G10730, RAB6A, AT2G30230, ESP1, HSFB2A, AT4G18975, GH9B8, AT3G02740, BSK2, AT1G33760, AT4G25707, IGPD, APS4, AT2G38152, AT2G18620, AT1G29530, SRS6, UMAMIT21, AT1G01180, NAKR2, CYN, AT3G27809, PAB6,
AT5G01250, AT1G47860, AT5G04310, AIRP2, PRF5, AT5G11230, SERAT2;1, AT4G32030, AT1G23770, EXL7, AT3G24480, AT1G67760, AT5G47290, AT4G36610, CYP71B32, AT3G60730, AT5G66940, PI-4KBETA2, MYB106, Tic20-II, AT5G14495, SHY2, HB-3, AT1G07830, AT4G18300,
PTAC17, AT5G02430, AT2G03990, AT3G43825, AT5G09430, AT3G24510, AT1G52510, AFH1, GPAT7, AT1G11608, LTI30, AT1G25400, PCFS4, WRKY27, AT1G74458, AT4G31470, HB5, AT1G22030, AT4G24780, AT2G07716, AT1G56020, AT2G41231, AT3G57830, XBAT33, AT3G53040,
AT5G15880, AT1G62975, PERK15, AT1G76065, ARO1, AT3G63460, RPK1, AT2G01240, YAB5, FH8, AT2G32430, MMD1, PXY, AT5G56020, AT4G12290, AT1G51370, AT4G28930, AT1G09740, BCCP2, LACS1, AT5G50011, SBT3.5, CID12, AT2G43480, AT5G49920,
AT5G14920, AT3G55550, PYRD, KT2, AT5G22390, AT1G23205, GIP2, AT4G25845, AT5G63690, VFB1, FTRA1, IMS1, AT2G17880, GRP9, AT5G18130, AT5G35777, AT5G06260, AT5G49790, MYB32, AT3G06035, BGLU25, AT1G64490, AT2G01080, AT3G19970, TAAC,
ASL9, ENODL19, AT4G18340, APK1A, CXE20, AT2G37140, G6PD5, AT5G44320, AT1G75960, AT1G48220, AT4G04120, AT3G50940, AT4G01490, AT1G14670, PGPS2, AT1G28280, AT4G33870, AT5G03460, NTT, PP2-A3, AGP17, AST91, AT5G42910, AT5G55040, BIP1,
AT2G46850, VSR1, AT3G57990, AT1G58265, MEF18, EHD1, AT5G51590, AAP1, AT1G07040, UBP25, HB23, PAI2, CXE13, AT1G10880, CYP76C2, AT1G06148, MPK20, AT4G03890, SBI1, AT5G15700, SRPK4, AT3G24710, AT2G38030, AGL95, TLP5,
AT5G16380, AT1G77480, AT5G23575, AT1G27470, RPT2b, FRA3, AT1G03720, AT2G42520, AT2G19460, AT-HF, RAD23C, AT1G05135, AT3G01820, AT1G63230, AT4G36700, AT5G14990, DPA4, CYCD1;1, AOS, TLP7, AT5G61560, LecRK-I.9, TMT1, ABA3, AT5G64320,
TLP-3, AT1G78620, AT2G39520, AAP4, AT4G06542, AT2G32520, FIP2, AT4G11950, ATCSLA09, AT5G07315, OPR1, BBX16, AT4G34480, SPS2F, AT3G02250, AT1G68360, EMB3119, 5PTASE11, AT2G33690, AT1G76580, AT5G56050

Transcription factor: AT1G12630
